microRNA set: SPATS2
Species: Homo sapiens
Database: miEAA, NPInter mature

microRNAs (50):
hsa-miR-101-3p, hsa-miR-106a-3p, hsa-miR-106b-3p, hsa-miR-10b-3p, hsa-miR-1252-5p, hsa-miR-130a-3p, hsa-miR-144-3p, hsa-miR-17-3p, hsa-miR-181b-3p, hsa-miR-20a-3p, hsa-miR-20b-3p, hsa-miR-224-3p, hsa-miR-23a-3p, hsa-miR-23b-3p, hsa-miR-23c, hsa-miR-302a-3p, hsa-miR-302b-3p, hsa-miR-302c-3p, hsa-miR-302d-3p, hsa-miR-302e, hsa-miR-3125, hsa-miR-3148, hsa-miR-3153, hsa-miR-372-3p, hsa-miR-373-3p,
hsa-miR-376a-3p, hsa-miR-376b-3p, hsa-miR-4262, hsa-miR-4311, hsa-miR-4314, hsa-miR-452-3p, hsa-miR-488-3p, hsa-miR-497-3p, hsa-miR-512-3p, hsa-miR-519d-3p, hsa-miR-520a-3p, hsa-miR-520b-3p, hsa-miR-520c-3p, hsa-miR-520d-3p, hsa-miR-520e-3p, hsa-miR-520g-3p, hsa-miR-520h, hsa-miR-522-3p, hsa-miR-526b-3p, hsa-miR-548b-3p, hsa-miR-567, hsa-miR-578, hsa-miR-583, hsa-miR-875-3p, hsa-miR-93-3p
